Disease: PITUITARY DWARFISM I
Species: Homo sapiens
Database: DisGeNET, curated associations
UMLS: C0342573
Class: Congenital Abnormality

Associated genes (9):
- GH1 (growth hormone 1): score 0.72; CTD, GENOMICS_ENGLAND, ORPHANET; 2 papers
- POC1A (POC1 centriolar protein A): score 0.44; GENOMICS_ENGLAND; 1 papers
- XRCC4 (X-ray repair cross complementing 4): score 0.43; GENOMICS_ENGLAND; 1 papers
- WDR4 (WDR4 tRNA N7-guanosine methyltransferase non-catalytic subunit): score 0.32; GENOMICS_ENGLAND; 1 papers
- LARP7 (La ribonucleoprotein 7, transcriptional regulator): score 0.32; GENOMICS_ENGLAND; 1 papers
- TRAIP (TRAF interacting protein): score 0.31; GENOMICS_ENGLAND; 0 papers
- GMNN (geminin DNA replication inhibitor): score 0.31; GENOMICS_ENGLAND; 1 papers
- ERCC4 (ERCC excision repair 4, endonuclease catalytic subunit): score 0.30; GENOMICS_ENGLAND; 0 papers
- RNPC3 (RNA binding region (RNP1, RRM) containing 3): score 0.30; ORPHANET; 1 papers
